Organism: Danio rerio
Source: Alliance of Genome Resources disease annotations
Evidence codes: IEA electronic annotation

Associated genes (9):
- atg5 (ATG5 autophagy related 5 homolog (S. cerevisiae)): implicated via orthology, IEA based on ATG5 (Hsa), Atg5 (Dme)
- cacna1aa (calcium voltage-gated channel subunit alpha1 Aa): implicated via orthology, IEA based on cac (Dme)
- cacna1ab (calcium voltage-gated channel subunit alpha1 Ab): implicated via orthology, IEA based on cac (Dme)
- cacna1ba (calcium voltage-gated channel subunit alpha1 Ba): implicated via orthology, IEA based on cac (Dme)
- cacna1bb (calcium voltage-gated channel subunit alpha1 Bb): implicated via orthology, IEA based on cac (Dme)
- cacna1eb (calcium voltage-gated channel subunit alpha1 Eb): implicated via orthology, IEA based on cac (Dme)
- pitrm1 (pitrilysin metallopeptidase 1): implicated via orthology, IEA based on CYM1 (Sce)
- rnf170 (ring finger protein 170): implicated via orthology, IEA based on Rnf170 (Mmu)
- scyl1 (SCY1-like, kinase-like 1): implicated via orthology, IEA based on Scyl1 (Mmu)

Further genes annotated to more specific terms (209):
brf1a, tubb2, hsc70, ift140, coa7, hdac4, slc1a3a, vps13d, snx25, ca8, kcna1b, ttpa, rnf216, camta1a, gemin5, slc1a7a, ano10a, vldlr, tmem240a, tbp, kcnd3, atr, itm2ba, atn1, trpc3,
sptbn1, kcnc3b, gfpt2, itpr3, snx14, tmem240b, skor2, gdap2, syt14a, ppp2r2ca, pdyn, pik3r5, slc1a4, polr3b, eef2a.2, brf1b, tdp1, atxn1a, nptx1l, atxn10, vps41, pld3, pnkp, vps13c, eef2b,
slc1a7b, tubb2b, atcayb, slc9a1b, mtpap, aptx, il6, eef2a.1, camta1b, prdx3, gfpt1, fgf14, polg, bik, zmp:0000000926, setx, hspa1b, elovl4a, zfhx4, tuba8l2, syne1a, ppp2r2ba, pnpla7b, top1mt, kcna3a,
kars1, kcna2b, mt-nd1, atg7, aars2, ccdc88c, atxn7l1, zfhx3b, kcna4, atxn3, elovl4b, atp2b3b, atp8a2, coq8ab, ifng1, ppp2r2d, sacs, vamp1a, chp1, slc1a5, ppp2r2ab, twnk, zgc:65894, ttbk2b, atp2b3a,
tp53, slc18a2, tubb4bl, kcna10a, thap11, fxn, rerea, sptb, agtr1a, dnmt1, sil1, coq8b, xrcc1, pnpla6, wwox, tdp2b, pcna, ankfy1, prkcg, samd9l, rfc1, grid2, atxn2, itpr1a, cwf19l1,
rab3ab, ppp2r2cb, atcaya, pum1, dnajc19, ufm1, cacna1g, rubcn, th, nop56, baxa, atxn2l, coq8aa, tubb5, ppp2r2bb, atxn1b, cacnb4b, elovl5, tpp1, vps11, tp63, tp73, slc1a3b, l2hgdh, mars2,
grm1a, grm1b, ifng1r, afg3l2, slc1a8b, ano10b, eef2l2, tubb4bb, fat2, slc1a6, tubb4ba, thg1l, kcnc3a, dab1a, s100b, kif1ca, tardbpb, tgm8, kcna6a, scn1lab, mre11a, agtr1b, bean1, vps13a, syt14b,
snx13, syne1b, pmpca, wdr81, sptbn2, caprin1b, rab3aa, hspa8, nkx6-2, dab1b, slc1a1, kcna1a, becn1, ttbk2a, itm2bb, atm, cacnb4a, itpr1b, stub1, baxb, fmr1, slc9a1a, frmd4a, coq4, vamp1b,
itpr2, tbpl2, tardbpa, zfhx3a, caprin1a, mt-atp6, uba5, msto1, rpgrip1l

Disease: hereditary ataxia
A neurodegenerative disease that is characterized by slowly progressive incoordination of gait and often associated with poor coordination of hands, speech, and eye movements.
Identifier: DOID:0050951
Synonyms: hereditary ataxias
Parent terms: is a neurodegenerative disease; is a Ataxia
Child terms with annotated genes: cerebellar ataxia (197); spastic ataxia (12); X-linked hereditary ataxia (3); autosomal dominant sensory ataxia 1 (1); episodic ataxia (21)
